Organism: Bos taurus
Source: Gene Ontology annotations
Aspect: cellular component
Evidence codes: IEA electronic annotation

Genes annotated directly: located in, IEA (29):
- AP3B2 (adaptor related protein complex 3 subunit beta 2)
- ATP6V0C (ATPase H+ transporting V0 subunit c)
- DBNL (drebrin like)
- AP1M2 (adaptor related protein complex 1 subunit mu 2)
- ATP6V1G2 (ATPase H+ transporting V1 subunit G2)
- ATP6V0B (ATPase H+ transporting V0 subunit b)
- ATP6V1A (ATPase H+ transporting V1 subunit A)
- ATP6V1F (ATPase H+ transporting V1 subunit F)
- AP1G1 (adaptor related protein complex 1 subunit gamma 1)
- NECAP1 (NECAP endocytosis associated 1)
- AP3B1 (adaptor related protein complex 3 subunit beta 1)
- ATP6V1C1 (ATPase H+ transporting V1 subunit C1)
- F1MHU6
- ADCY8 (adenylate cyclase 8)
- ATP6V0D1 (ATPase H+ transporting V0 subunit d1)
- AP1M1 (adaptor related protein complex 1 subunit mu 1)
- ATP6AP2 (ATPase H+ transporting accessory protein 2)
- ATP6AP1 (ATPase H+ transporting accessory protein 1)
- AP2B1 (adaptor related protein complex 2 subunit beta 1)
- RNASEK (ribonuclease K)
- ATP6V0A1 (ATPase H+ transporting V0 subunit a1)
- REEP6 (receptor accessory protein 6)
- NECAP2 (NECAP endocytosis associated 2)
- ATP6V0E2 (ATPase H+ transporting V0 subunit e2)
- DENND1A (DENN domain containing 1A)
- ATP6V1E1 (ATPase H+ transporting V1 subunit E1)
- ATP6V1B2 (ATPase H+ transporting V1 subunit B2)
- ATP6V1D (ATPase H+ transporting V1 subunit D)
- ATP6V1H (ATPase H+ transporting V1 subunit H)

Further genes annotated to more specific terms (22):
AP2S1 SYNRG E1B705 AP1G2 SLC18A3 TBC1D5 TYRP1 STON1 CLBA1 CLTA ENTHD1 CLTB CLINT1 AP2A2 EPN1 AP2M1 CLTC AP1S1 EPS15 AP1S3 AP1S2 AP4B1

GO term: clathrin-coated vesicle membrane
The lipid bilayer surrounding a clathrin-coated vesicle.
Identifier: GO:0030665
Parent terms: is a coated vesicle membrane; part of clathrin-coated vesicle
Child terms with annotated genes: trans-Golgi network transport vesicle membrane (16); clathrin vesicle coat (25); clathrin-coated endocytic vesicle membrane (9)
